# negative regulation of B cell proliferation

Organism: Rattus norvegicus
Source: Gene Ontology annotations
Aspect: biological process
Evidence codes: IBA biological aspect of ancestor; IEA electronic annotation; ISO sequence orthology; ISS sequence or structural similarity

Any process that stops, prevents or reduces the rate or extent of B cell proliferation.

Genes annotated directly (6):
- Tyrobp (transmembrane immune signaling adaptor Tyrobp): involved in, IBA; IEA; ISO
- Rc3h1 (ring finger and CCCH-type domains 1): involved in, IEA; ISO
- Mir185 (microRNA 185): acts upstream of, ISO
- Il10 (interleukin 10): acts upstream of or within, ISO | involved in, ISS
- Ctla4 (cytotoxic T-lymphocyte-associated protein 4): involved in, IEA; ISO
- Tnfrsf21 (TNF receptor superfamily member 21): involved in, ISS; IBA; IEA; ISO

Genes annotated directly: acts upstream of or within, ISO (10):
Pkn1, Btla, Inpp5d, Pawr, Btk, Casp3, Prdm1, Cd24, Fcgr2b, Tnfrsf13b

Genes annotated directly: involved in, ISO (5):
- Cd300a (Cd300a molecule)
- Atm (ATM serine/threonine kinase)
- Mnda (myeloid cell nuclear differentiation antigen)
- Cdkn2a (cyclin-dependent kinase inhibitor 2A)
- Lyn (LYN proto-oncogene, Src family tyrosine kinase)

Identifier: GO:0030889
Synonyms: down regulation of B cell proliferation; down-regulation of B cell proliferation; downregulation of B cell proliferation; negative regulation of B lymphocyte proliferation; negative regulation of B-cell proliferation; negative regulation of B-lymphocyte proliferation
Parent terms: is a regulation of B cell proliferation; is a negative regulation of lymphocyte proliferation; is a negative regulation of B cell activation
Regulates: negatively regulates B cell proliferation
